Abnormal Adaptive Thermogenesis MP:0011019
Mus musculus, Enrichr library MGI Mammalian Phenotype Level 4 2024

Set type: genes associated with a phenotype
Resource: http://www.informatics.jax.org/

Genes (10):
- Tk2 (thymidine kinase 2, mitochondrial)
- Adipor2 (adiponectin receptor 2)
- Acot13 (acyl-CoA thioesterase 13)
- Npffr2 (neuropeptide FF receptor 2)
- Adgra1 (adhesion G protein-coupled receptor A1)
- Acadl (acyl-Coenzyme A dehydrogenase, long-chain)
- Pm20d1 (peptidase M20 domain containing 1)
- Elovl3 (ELOVL fatty acid elongase 3)
- Adipor1 (adiponectin receptor 1)
- Acads (acyl-Coenzyme A dehydrogenase, short chain)
